Organism: Homo sapiens
Source: Enrichr library DepMap WG CRISPR Screens Sanger CellLines 2019
Set type: genes whose CRISPR knockout reduces the fitness of a cancer cell line
Resource: https://depmap.org/

Genes (276):
ABRAXAS1, ACIN1, ACR, ACTB, ACTR1A, ADAR, ADH5, AK4, ALG10, ALG10B, ANLN, AP1S2, AP3S1, ARHGAP5, ASCC3, ATP23, AVPR1A, BAK1, BIRC2, BNIP3, BOLA3, BORA, BRAP, BRAT1, BRCA2,
BRD7, BTAF1, BTBD7, BUD13, C12orf75, C6orf89, CCAR1, CCDC174, CCDC86, CCNB1, CCNL1, CD9, CDADC1, CDCA5, CDK12, CDK2, CDK5RAP3, CENATAC, CEP290, CHCHD3, CIAO2A, CIT, CLDN6, CMC1, CMIP,
CMTR1, COG1, COG3, COX19, COX20, CRIPTO, CYP27C1, CYP4X1, DAP, DCUN1D1, DDX11, DEFB103B, DEFB129, DIS3, DNAJA1, DNAJC9, DNM1L, DPF2, DPPA3, DPY19L4, DPY30, DRD5, DRGX, EAF1, EEF1G,
EEF2KMT, EFR3A, ENO1, FAM168A, FAM25A, FAR2, FBLIM1, FERMT2, FNBP4, FOXM1, FRG2C, FUBP1, GABPB1, GATAD1, GLE1, GLRX, GML, GMNN, GOT2, GPI, H2AB1, H2AC25, H2AZ1, H2BC26, H3C4,
H3C8, H4C11, HBS1L, HDIP1, HEPN1, HGS, HIKESHI, HIRA, HMGCLL1, HS6ST1, HSP90AB1, ICE2, IFNL2, ILK, INTS10, INTS13, INTS14, INTS15, INTS5, IPO7, IQCB1, IREB2, ISG15, KAT5, KCNC1,
KIF14, KIFBP, KPNA4, KRT8, KRTAP12-4, LCE5A, LGALS9, LMAN2L, LOC729020, LRRC1, LSM10, LSM14A, LUC7L2, MAP1LC3B, MCL1, MED26, MEIS3, METTL3, METTL5, MIS18BP1, MIX23, MOGS, MRPL35, MRPL45, MTRF1L,
NASP, NCKAP5L, NDUFAF2, NELFA, NELFE, NFATC2IP, NFE2L3, NOP2, NOP53, NRBF2, NSMCE1, NSMCE2, NSMCE3, NSMCE4A, NUMA1, NUP35, NUP58, OGDH, PA2G4, PDAP1, PDCL, PDZD4, PGAM1, PHYHD1, PIGC,
PIGY, PIK3C3, PIK3R4, PKN2, PNISR, POLR1E, POLR3D, POU5F1B, PPIL1, PPP1CA, PPP1R15B, PPRC1, PRDX3, PRP4K, PSMD8, PTMS, PYURF, RAB1A, RAB7A, RANBP1, RB1CC1, RBM28, RCN1, REM1, REV3L,
RFC1, RGPD1, RGPD2, RNF103-CHMP3, RNF11, RNF168, RNF4, RPAIN, RPL26L1, RTEL1, RWDD4, SARNP, SASS6, SEC63, SEL1L, SFSWAP, SHISA5, SKP2, SLC19A2, SLC25A38, SLC25A5, SLF2, SMG7, SMS, SNAPIN,
SPIC, SPRR1B, STRADB, SUCLA2, SVBP, SYVN1, TLK2, TMEM230, TMSB15A, TOMM20, TPRKB, TSHB, TTC4, TTF1, UBE2G2, UBE2N, UFC1, UQCRH, UROD, USP18, USP36, USP8, UTP23, VDAC2, VPS35,
VRK1, VTI1B, WAPL, WBP1, WDR46, WDR55, WDR7, WDR73, WNK1, XAGE3, XPOT, XRN1, YPEL5, YWHAE, YY1, ZBED11, ZC3H13, ZC3H18, ZMAT5, ZNF141, ZNF212, ZNF285, ZNF574, ZNF587, ZNF730,
ZNHIT6

Gene list: NCI-H1650
